Compound: M-XYLENE
Species: Homo sapiens
Database: DSigDB
Evidence: PubChem bioassay activity

Targets (1):
- ESR1 (estrogen receptor 1): Potency 1.3391 uM; Ratio Potency (uM) 2.38134 uM; Potency 26.4751 uM
